SRSF1 (serine and arginine rich splicing factor 1) (part 4 of 4)
Homo sapiens, GTRD 20.06

Method: at least one ChIP-seq meta-cluster of the factor in the promoter, -1000 to +100 bp from the transcription start site

Bound genes, continued:
MIR3154, ENSG00000246250, BIN1, MIR1250, POLR2C, CFL2, USP40, DENND6A-DT, DKC1, TSEN15, NANOS3, MCM7, ANKRD24, LTN1, WDR24, NAALADL1, NFE2, BZW2, RNF185, HS3ST3A1, H2AC8, KYAT3, ZNF106, LAMTOR5, MPC2,
LOC105374901, ACAD11, UBE2V1, SCAMP1-AS1, PNRC2, TENT4B, CAP1, ACTN4, ZNF581, SIKE1, SLC28A2-AS1, CHRM1-AS1, GRM8, AC023389.1, EPHB6, MIR193B, ARF6, DDX55, FZD4, CD302, LOC105370047, UNC119B, GFPT2, AC002128.2, DLK1,
AL359915.1, PRR18, AL109954.1, POLR2K, ENSG00000151327, UBE2G2, LAMB2, ASPSCR1, ZFHX3, MICOS10, ENSG00000270504, SH2D6, ZNF468, VAV3, SEC61G, ICE2, FANCM, ENSG00000276302, STT3B, ENSG00000145391, TAOK3, SUPT6H, MEX3A, SOAT1, MAGI2,
LINC01852, OGT, POU3F1, VAMP4, ZNF490, ADAM11, ENSG00000163602, ENSG00000264630, ENSG00000230289, RN7SL688P, TNFRSF10A-DT, HIP1, LKAAEAR1, MICU2, TXNDC17, ZSCAN12, AC092687.1, DUSP13B, ENSG00000230337, ELMOD3, ACOX2, NIF3L1, VMA12, AFF4-DT, MIR5188,
XPO4, NCEH1, ZAR1L, KIF6, DCAF6, PHF6, ENSG00000283143, ACBD5, MYLIP, ANGPTL4, HADHA, C7orf25, EPB41, MARCHF10, GRSF1, GUCD1, LPGAT1, ENSG00000247324, SPATA33, CDC20, RASSF5, ARHGEF19, ENSG00000244649, ENSG00000214796, ENSG00000254363,
AL136131.3, RPS6KA2, RNU6-8, CAND1, FKBP15, NME1-NME2, PSMC1, SNF8, COLEC11, ENSG00000267059, SAFB, DAAM1, ASB16, NTMT1, TMEM45A, AKT1, ITSN1, ENSG00000206145, ME2, AC091212.1, GATB, IQGAP3, LZTR1, ARID1A, AL136531.1,
SP6, HSF1, DCP2, ADD2, AC022167.2, MED18, PTMS, ENSG00000258674, DNMT1, LDAH, IKZF2, GLUD1P2, NDUFA5, TROAP, MRPL38, DEAF1, AC108134.2, SFSWAP, ENSG00000236677, IQCC, EZH1, TRIM25, MTHFD1, LINC00654, TIMM8A,
RTBDN, AP001267.2, CYB5R4, ZNF687-AS1, ESS2, ARL4D, IVD, C17orf58, ZFX, BAG4, MORF4L1, ENSG00000196826, PARG, TMEM135, ENSG00000242136, UBE2I, ARF1, EPHB3, NDUFC2-KCTD14, LINC01876, POLR2H, MOCS2, FNDC11, VSTM2L, GFAP,
ZNF195, PPP2R5B, SLC16A5, MRPS33, LSM11, POLR1H, OTUD6B-AS1, GTPBP1, FIBP, ENSG00000251298, BLOC1S6, INPP5J, ENSG00000261575, SYT9, PLXNB2, C19orf53, TRAPPC3, ITGA3, AP3B1, BRCA2, MIB2, SEM1, ENSG00000234042, SYNRG, KIAA1217,
GAL3ST1, ENSG00000139323, RSPRY1, ENSG00000256500, GAA, ENSG00000234476, IFT74-AS1, GDI2, TMEM267, FOXA3, ZNF524, RAB9A, AP006287.2, PCNX4, POLM, PRKAB1, KATNBL1, VARS2, TARS2, RNASEH1-DT, ENSG00000272195, ENSG00000271443, TBC1D32, DHX37, DAB2IP,
DAGLA, ITK, HBQ1, ERAP1, CHD2, SEC61B, YY1AP1, ALDH18A1, TGIF2, SNORA80B, GK, ENSG00000280132, UBTD1, DHH-AS1, RCAN3, SIK3, SLX9, ENSG00000140650, AXIN2, AP003119.3, HPN, SLC2A8, MICU3, SMIM2-AS1, AC116036.2,
SPOCK2, FNIP2, ENSG00000273171, AP000944.1, SVIL, TAMALIN, LINC01686, PARGP1, WDHD1, ZNF449, TET3, ZNF57, ERGIC3, DLL1, CBLL1, ASPHD1, NAB2, ENSG00000268823, MRM2, NAXEP1, MMP15, DCLRE1A, AL157400.5, ENSG00000154874, PPP4R3A,
PRORSD1P, HSD17B12, CDRT15P3, AP001160.2, ARMH1, MIR142HG, PELATON, MAML1, HSPB6, HSPG2, ENSG00000251569, ENSG00000280734, B9D1, VPS13A, CHST9, LCN8, PRRG1, ENSG00000274760, AFMID, ADRA1D, NSD2, AC093512.1, CERS2, IFFO2, DCXR,
COL27A1, PRR13, TOP3A, ZC3H14, NIBAN3, ENSG00000229766, KDSR, ZNF443, AC010973.2, ZFAND2A, PRPSAP1, ENSG00000240338, ENSG00000278918, CNGA1, ZNF256, SENP1, CCDC91, ATOSA, LARP1, ENSG00000276089, AHDC1, AKAP1, THAP5, TRIM36, PPP2R3C,
ANKHD1, KCTD11, CCAR2, CNGA4, RNF139-DT, AC011815.1, CTNNBIP1, GET1, AL513320.1, PAH, NR4A1, KRT8, LINC02611, ENSG00000264070, VTI1B, S100PBP, ARID2, AC083843.2, PACSIN2, MIR3180-4, AC010319.3, MYLK2, RGMB-AS1, SRC, GLRX3,
FCGRT, SCAMP4, SLC35F2, TMC8, VPS26A, DCAF8, DHX36, PIAS4, ABCC5, PTCH2, DCAF13, CATSPERZ, BICRA, NDUFS5, ENSG00000280893, IMMP1L, CARMIL2P1, METTL16, AP003306.2, FANCL, ACSF3, KYAT1, ANKMY2, AGT, TMPPE,
ALDH7A1, ENSG00000233270, KATNAL2, HEXA, ARL13B, LRRC8B, COA7, PAPSS1, PRSS27, HGS, PCNA, MIR126, FNDC4, EMC10, ZNF24, MALSU1, EPIC1, GGCX, ISM2, ENSG00000245552, GSR, ISG15, AC020922.4, DNAJC14, MSL1,
THAP2, SS18, ENSG00000223768, SYNE1, ENSG00000231808, SNORA48, PGM1, ZBTB38, SNIP1, ENSG00000235280, SUMF2, BOLA1, HSPB9, ENSG00000272502, IL23A, GPC2, ZFP36L2, WDR62, DCUN1D4, YRDC, TCEANC2, TTYH3, KCTD21-AS1, KIDINS220, ANP32A,
ENSG00000263063, GVQW3, PRDX4, RASIP1, BAHCC1, COASY, PHPT1, IP6K1, SNORD57, ZC3H4, DNA2, YIPF5, SLC25A3, TMEM134, CFAP20, POLR2L, MYOZ3, CXADR, PITX1, COX14, ENSG00000203321, ANKRD10, ENSG00000253196, GFUS, FAM86C1P,
LOC124904965, ANKFY1, RAF1, TENT5A, NHERF1, CNPY2, NTN4, ENSG00000272762, RXYLT1, BUD13-DT, THOC5, PPIG, EHD2, SSU72, TM4SF19-AS1, RPN2, PGRMC2, CBX4, WASF2, NPC2, ZNF426-DT, SKP2, AC015871.4, ARVCF, NHLRC1,
AC012456.2, TAX1BP3, PIK3R1, C22orf39, TRPM4, ENSG00000262660, TESC, H4C8, ENSG00000230091, AP003419.2, DHRS4-AS1, WNT3, INKA1, RRM1, MIR3189, ENSG00000224505, AARS2, LOC101929609, TBC1D17, GFOD1, PLD3, SSC4D, MAFA, COL6A4P1, AF129408.1,
ENSG00000225975, TMEM259, TRIP10, ZNF350, LIAT1, PSMF1, RCOR1, FKRP, C1GALT1P3, CLTA, ASAH1, RBM14-RBM4, CXXC1, NDRG4, LOC124900324, NOP53, PRIM1, AL031587.4, PRICKLE1, ZNF781, AL161668.1, SS18L1, PKN1, CDT1, CDH3-AS1,
AC022098.2, TSACC, PRMT1, RNVU1-6, ZNF669, ARHGAP31-AS1, AC009065.1, SLC25A23, ALG10, POGLUT1, GPR146, CACYBP, ZBTB4, MYL6B, SIRT1, GLI1, MRPS27, ENSG00000229715, TRIB3, SPRING1, PET117, FLVCR1, TACO1, ATR, KLHDC8B,
GLYATL1-AS1, OCRL, PHF1, ADCY4, IDH1, GMNN, TMEM278, TMEM18, CDKN1B, LY6S-AS1, AC243585.2, KIF3A, SLC7A6OS, LRRC4C, ANKRD36C, ZNF865, MAPK12, TRMT2B, ENSG00000261886, LEPROT, POMGNT1, WDFY4, APTX, CIC, ZNF821,
SDHB, DYNC1H1, ENSG00000244490, AL445645.1, DHRS3, RAD21L1, ID2, ZDHHC9, GPANK1, WRN, GPCPD1, EHHADH, C1orf122, ENSG00000226386, CFAP36, MAST3, MPHOSPH8, GART, CHIC2, POLG-DT, ZNHIT6, LSM10, RUSC2, ENSG00000260170, ROGDI,
PHKA2, TRIP4, NAA20, AC069185.1, MYORG, RPL24, ANP32B, RPA1, AC008403.3, JADE2, DDIAS, ENSG00000224086, LPGAT1-AS1, ENSG00000225813, CROT, ATOSB, C8orf82, ZNF431, HOXD1, BBS12, THAP10, AC008738.2, TRIM65, ENSG00000278050, RPL36A-HNRNPH2,
C19orf47, FAM66B, AC007663.4, ENSG00000283515, NFKBIZ, SUGT1-DT, USO1, ENSG00000177337, PDZD8, MRTFB, MLST8, CAST, AL392046.1, ENSG00000280419, ENPP1, RN7SKP179, PURG, SLBP, AC018653.3, GPHA2, RWDD3, NEIL1, WDR1, RPL23AP89, CNDP2,
DHX30, LRMDA, RBM15-AS1, ENSG00000255050, SIRT7, NUMA1, WASHC5, MIS18BP1, ZDHHC7, XPNPEP2, NPM3, PRCD, AF129075.2, DNAJC9-AS1, MIR193BHG, GPRIN1, SNORA77B, SP100, EFNA1, SEPTIN5, POFUT1, SLC12A4, RPL4, ENSG00000260219, ENSG00000266036,
C8orf44, TMEM258, STAG3L3, GCC2-AS1, TAF1D, CEMP1, ENSG00000280046, RPL10A, ENSG00000277460, PGLYRP2, AQP11, AC008735.2, ENSG00000221990, GFI1B, PRRT1B, AL596202.1, SPRED2, ENSG00000281273, AKAP3, ENSG00000272273, MED20, PDHX, NME4, ZNF423, DDX3X,
CENPE, LMAN2L, ENSG00000232065, RPS27L, ENSG00000245910, HIST1H3B, ENSG00000197912, ZPLD2P, CIAO1, CDC25B, DPP8, C7orf57, AC138466.3, NR3C1, SLC25A5-AS1, CTNNAL1, YKT6, RXRA, PIH1D2, RPAP2, CLCN3, BCL2L1, GBA1LP, AQP6, TRMT112,
TUBB, TNFRSF11A, QPCTL, DENND2B, DUSP12, SLC30A6, SPTLC2, ENSG00000271040, ALDH3A1, ALG3, AC135050.5, CDKL5, TMPRSS9, RDH10-AS1, FBXW9, GPLD1, PPP1R13B-DT, ARID3A, GATAD2A, FAM3C, CEP170B, ENSG00000282502, NDUFS8, ALG8, SNX6,
MTX1, RNF6, DNAJB2, PIGG, RN7SL45P, WDTC1, FAM218A, ENSG00000280987, COX10, ORMDL3, ENSG00000268750, TIMM44, ZNF585B, ESCO1, AC079949.1, ATE1, ATP13A4, SERBP1, SEC31A, NRXN2, CKMT2-AS1, REST, NDUFAF1, ENSG00000250031, STAT2,
SNORA14B, RGS7BP, ZNF420, VSNL1, FBXO25, SNX17, NUDT8, DAD1, HDAC11, FLJ13224, NEU3, ZNF146, MIA2, EEPD1, FREM1, MORN2, KBTBD6-DT, ZC3H11A, CDK5RAP1, CNOT11, USF1, SUPT5H, PATL2, SMOC1, ENSG00000248903,
ENSG00000262879, CRYZL1, GLRX, ENOX2, NEAT1, NAV2, ANO6, AOPEP, ROBO1, MFGE8, VASP, LOC124902769, ENSG00000269968, RPL13, FBXL3, LINC03014, ENSG00000278013, KLHL11, SNHG12, EIF4H, TFDP1, CLDN16, UNC5C, PPP1R26-AS1, ADGRE5,
ENSG00000232412, STRADA, MUS81, ENSA, TMEM50A, FBXL8, ECSIT, EID1, ACADM, PRR5-ARHGAP8, RIC1, ATL2, ANAPC2, ENSG00000170919, HMGCS1, ENSG00000279993, MRTO4, SLC25A48, Z95114.4, ADRM1, RBM43, ENSG00000252408, ZNF395, B4GALT3, PAAF1,
RIBC1, USP31, IRF2, ANKRD46, AC078883.2, DDX46, NAA50, BCAP29, RALY, PLPP5, ENSG00000233008, ENSG00000279689, CAPN1-AS1, ENSG00000228144, DHX32, ARL11, SMO, RAD23B, MARCHF8, NT5DC3, RGS14, C1QL1, VGLL4, PLCD3, FAM66C,
RGMB, KDM6B, SLC38A1, LOC646548, NPAT, RARA-AS1, FAM234B, SLC6A6, DDAH2, STX5, SCAMP3, FEN1, GSN, GTF2F2, OCIAD1, SMIM13, DRC4, TIMM50, DCPS, ENSG00000255432, POM121L2, ALKBH5, YTHDF3, ENGASE, ASCC1,
NKX3-2, AC023509.3, ENSG00000280211, PLEC, SNAPC5, ALOX15B, HJURP, MAMSTR, BST2, PADI3, AL034428.1, TIGD3, GPC5, PCBP4, BIN3, TRIM37, FAF1, RPS6KA1, P2RY2, BPNT1, ASB1, PITX1-AS1, AC078909.1, CHERP, CASP9,
MTHFS, NOC2L, SCGB3A1, ENSG00000228903, ENSG00000245750, MCCC2, NAXD, CCNY, ZDHHC8, MAN1A1, PPP1R26, SPIDR, PLXNB1, MAPK9, PHAF1, RN7SL263P, LINC00237, NRTN, TMEM9, PRR3, MAFTRR, YES1, BRD9P1, TVP23C-CDRT4, POLK,
PAQR3, GTF2F1, CYLD, LYPLA2, NF2, DNAAF1, NAA60, ZNF497, ZNF485, GNL2, KISS1R, GGPS1, ARFGAP2, CTDP1-DT, LOC101927572, ENSG00000266933, AC010325.2, ZNF747, TOM1, TSN, PPP1R14B, THSD4, SEZ6L2, SCRN3, CLDN7,
GLRA1, ADNP-AS1, ITGB5, LINC03011, HARS2, PRDX3, GTSE1, ZNF721, KRTDAP, POU2AF1, UBQLN1, USH1G, ANKRD16, SYPL1, STARD4, ZNF384, COX8A, TSSK3, WDR55, RNF113A, DGKA, CCDC167, CTC1, AC013726.1, SYT17,
PTCH1, LARS1, HES4, PCM1, BAMBI, PSMD1, ENSG00000277809, HES6, SEC24C, HMGB2, PRDM11, GAR1-DT, SOBP, ENSG00000261804, ARMC8, GRHL1, NEU4, RNASEK-C17orf49, MIR4727, SELENOO, SIRT2, RCN2, ENSG00000272524, PLOD3, TTC39A-AS1,
UBTD2, AKAP12, KCNK4-CATSPERZ, MUC1, PPAT, ENSG00000215067, BDNF-AS, ENSG00000267737, ENSG00000254929, TCAP, ADH5, SMIM26, PUM1, VSIG10L, NUBP2, UBOX5-AS1, PAK4, STAG2, POPDC1, HELB, CASP2, CXCL3, ENSG00000270876, ZBTB12, TNNT3,
BMS1P4, HAUS8, KBTBD8, TMEM121, LETM2, ZMYM2, ASH2L, ENSG00000256350, TUBD1, PDSS1, GGCTP1, UHMK1, DAO, TIMM8B, GRIPAP1, NCAPG2, TRIM68, ATP11A, SRSF2, PCNP, OAZ3, ENSG00000225727, HADHB, BCL6, CHPT1,
ENSG00000229539, GABARAP, ITGA6, AC118553.1, RINT1, WIZ, PAN2, IDH3G, AGFG1, PITRM1-AS1, COX6B1, TERF1, TBC1D10C, ZNF775, ZNF675, PEX12, ENSG00000159239, LRRC46, IPPK, PCIF1, AC027031.2, STC2, RIOK2, EXO5, PLCD1,
INSIG1, ENSG00000261423, SLC25A47, POLR2J3-UPK3BL2, MRPS30, MIER2, CCL20, PRR15, ENTPD6, MPND, ENSG00000271335, CCDC83, RHBDL1, ENSG00000116957, HNRNPH1, RAB17, CCDC181, INTS11, CARHSP1, ADM5, ZNF710, ODAD1, PPP4R3B, ENSG00000275294, HOXC9,
DAB1, SCAP, SAC3D1, AC011468.5, MRPL10, EIF1AX, RUNDC1, TTLL5, TOMM5, AATF, TIPE1, LINC01128, HAUS5-DT, RBPJL, CYB561, FERRY3, ENSG00000270849, AJM1, C1QBP, PPP1R12B, TLCD3A, ENSG00000280194, HMBS, ZNF34, ENSG00000144455,
FUNDC2, MAFG-AS1, ENSG00000259066, ADIPOR2, GNL3, PRR19, STX5-DT, GPR155, MARCHF4, AC010761.2, KLHL26, PGAP4, SPCS2, ZNF670, AJUBA, DPM1, OLFM2, DDA1, ATP5F1C, PKIB, SP1, ENSG00000256591, KBTBD2, RPP25L, THOC6,
TUBGCP2, MADCAM1, TMEM53, LRIG3-DT, PRKAA1, CBARP, AC104521.1, AC009163.7, GATA6-AS1, MRPS14, ENSG00000271576, AC093152.1, TAGLN2, ZZZ3, XRCC5, FBXW4P1, LRIF1, EML2-AS1, ACBD3, LOC101929408, ZKSCAN7, ZCCHC24, EPRS1, SYS1-DBNDD2, VCP,
AL359317.1, GGA1, SLC23A1, DLK2, MIR548AW, ENSG00000283321, PTGER1, SDC4, MYO9B, CKS1B, CWC27, PDXK, SLC25A30, CSNK1D, SMC4, CENPN, TADA2B, ARL1, NHLRC2, SPINT1, KLF16, LINC01816, MANEA-DT, MT1A, LINC01022,
CCDC71, FANCA, CAPZA2, TNS4, ZDHHC12, ZNF254, DTL, ENSG00000261595, AHCTF1, WNK1, METTL8, USH1C, FRAT1, SNHG11, STAT5B, RFC5, HEBP1, WDR26, KCNH2, ENSG00000279620, ZNF92, HCP5, TMCO1, ENSG00000280277, GOLGA7B,
SNORD59A, MYO19, ENSG00000272994, NECAB3, PEX3, FAM53B, MSANTD3, PLD1, ABHD14B, ADGRL1-AS1, PSMD13, UBA3, ARPC3, ZNF426, ROR1, ACCS, MTERF3, PGD, CAPZB, AC073508.3, ENSG00000255198, TRAPPC8, ENSG00000236617, ADGRB3, NUP188,
FSAF1, DGAT2-DT, FAM186A, DENND2C, SUCLA2, TENT2, ZBBX, MIR5696, PCSK9, NOM1, OPA3, PARS2, ZNF76, SLC5A6, TUBA1B, AC016405.2, ATP5PO, ENSG00000258924, ENSG00000242675, ATOX1, AC007405.2, ENSG00000273049, EIF2A, EPB41L5, CUL1,
LPCAT4, RNPEPL1, FNBP1L, SF3A3, FKBP3, HDAC4, PLEKHN1, IPO8, ADIRF, KRT18, STEAP2, AAMP, SPAG4, PYCR2, AL352984.1, XPO6, FRMD8, SMYD3, CEP63, HSPA12A-AS1, PSMB8, HERC3, DPYD, STK10, LAMA5-AS1,
CLUH, SMIM24, MGC12916, GOLGB1, ZCCHC7, LINC02106, AP004609.3, FOSL2-AS1, SLC30A5, C16orf95-DT, COPB2-DT, NEDD4L, ZNF670-ZNF695, LDLRAD4, C21orf91, ZNF8, ENSG00000273249, AL592494.2, SDHAF3, PLSCR1, EEF1AKMT3, AL611929.1, ERI2, AC015849.2, CD27-AS1,
RPRD2, MXI1, RPL23AP77, COPS5, FXYD4, ENSG00000230290, RBFA, CMBL, NXT2, PPP3CC, ZFAS1, ENSG00000260778, STAR, WDR5B-DT, ENSG00000272693, LOC101928796, NUBPL, SOWAHC, ESPL1, PKNOX1, AL162258.2, RPL18A, LINC00543, NUP88, IFNAR1,
CDC25A, GCLC, STXBP6, BCL2L11, MAP3K9, KIF20B, XRCC4, MNAT1, BPNT2, C3orf18, CNPY4, HMG20A, AC017083.1, TSEN34, PAK1IP1, ENSG00000272104, CFB, RNFT2, DOC2B, AL359555.1, AC012615.4, LRRFIP2, YAP1-DT, CLU, LSM6,
STAG3L5P, ENSG00000229862, SLC5A3, UBE2N, CCKBR, TAS1R1, CCPG1, MOB1A, THUMPD2, ENSG00000263884, AP006621.4, DYNLT2B, ABLIM2, ST6GAL2, EHD1, ERCC8, FSCN1, AC027688.2, HOMER2, ENSG00000267751, CREBRF, HLA-A, DPF1, MCM5, SNRPD1,
MT-TC, F8, TEFM, BLCAP, SPPL3, NABP2, LYNX1, AC084018.2, KIF14, MRS2, ENSG00000266824, RN7SL832P, EXOSC3, SLC39A3, MSLNL, WDR11, PUF60, NADK2, ENSG00000188185, P4HA2, INO80B, RABGAP1L, COSMOC, RNU6-430P, CTSZ,
NAT10, ENSG00000224786, FUCA1, ANPEP, ARAP1, CXCL1, KCNJ3, ZNF37BP, EPHA5-AS1, HDDC2, MOSPD3, ENSG00000159216, ZNF354B, MIR499B, ENSG00000239985, LIN9, SEMA3G, ENSG00000228043, LSM4, TRGV7, CALB1, HSPA1B, AC022400.2, PARL, CRNKL1,
ENSG00000215440, LRWD1, ENSG00000267322, MIR320A, EPHA2, ZBTB25, APBA3, H2BC3, ALG1, SENP5, HLTF, GPSM2, PIK3C3, ADPRM, DPP9, KLF5, AGTRAP, DCTPP1, STARD3NL, RNU7-70P, AC010205.1, LRRC23, SLC35A2, SNX10, ENSG00000269547,
SEPTIN9, NUDT21, TMEM59, SNHG8, SLC12A5, PRICKLE2, MIR659, NUP62, ARMC6, ADAT3, AC009133.2, RNF181, CLEC4OP, FBLN2, ZBED8, SF3B3, HNRNPL, LINC01844, TMUB2, ZFPL1, CFAP57, AC092279.1, GOT1-DT, MXD1, SPATA17,
GOLGA4, TRIM39, RRBP1, CAB39L, NAA15, AC105020.6, PKD1L2, NYAP1, HS2ST1, ENSG00000261147, AP000769.2, APPBP2, ANKRD52, ACYP1, GRIN2C, ENSG00000232503, KIN, ZBTB21, ENSG00000279901, PAX5, CRAMP1, CRTAP, ZFAND6, CDK20, JPT2,
RBM15B, TOB1-AS1, ENSG00000279799, ENSG00000141858, MIR6781, DNAJC30, AC092720.1, TBC1D2, AMN, SMG7-AS1, UCN2, COMMD3, DRAM1, RSRP1, PDZD9, USP2-AS1, RNF39, CDKAL1, CCDC137, ACKR2, ACBD4, H1-9P, ARHGEF37, PLK4, ABCA7,
ZNF706, MICALL2, NPR3, CTRL, ZKSCAN5, AC008738.5, ZNF83, AL031848.1, SLC38A5, UQCRC1, TRABD-AS1, ADAM17, ATP5F1A, PABIR1, NDE1, KCNB1, RNF32, THOC3, RARG, ENSG00000198106, ZNF329, VPS18, GRIK4, SMC1A, ZFC3H1,
ATP6V0D1, SOX9, COQ5, FSTL3, LINC01410, OPRM1, SRSF9, HUNK, FBXL20, RPS17, BORCS7, AIG1, DENND6A, SMUG1, ZNF14, TCP11L2, FBXL14, MCTP1, AC137630.3, ENSG00000267475, IGDCC3, SELENOP, PLEKHA8P1, MATN1, TBX6,
WSB1, LAMA3, CHRNA1, PTPRN2, VAPA, MLLT6, GIT2, EHBP1, RAD51AP2, EBF4, NDST1, ISY1, ZFP30, ADAM9, FSIP1, RAB33B-AS1, ZNF493, C16orf95, FDX2, SH2D5, ARHGEF3, ENSG00000259843, RPL12, SRR, MAPKBP1,
MLLT3, TLE1-DT, TMEM184B, ENDOD1, SERGEF, YIF1B, COA8, TAP2, ERP29, CES3, ENSG00000279813, CDC37, PTAR1, SGPP1, DGKZ, NDUFV2, CCT8, ZNF528, ENSG00000264443, CHRM1, LOC124903257, SLC7A7, BAIAP2L1, THOC1, DMGDH,
FLOT1, ACVR2B-AS1, ABHD16A, ACAA1, YWHAG, SKIC2, BAZ1B, FRG1HP, SQSTM1, ABCC1, WDR82, AC009560.1, CD101-AS1, RAET1K, CT75, TTC39A, NIPAL3, TTBK2, LONRF1, TCF25, RAB11A, GPAA1, LINC02288, DTWD1, MYO18A,
UQCC1, GTF3C2-AS2, KLHL42, GPR199P, N4BP2L1, ADCY6, ATG3, HABP4, SLC35D4, ZNF542P, TPO, PPP1R11, RBAK-RBAKDN, ACAD8, ENSG00000115239, ENSG00000188223, GDF11, ACSL3, PHB2, AC068205.2, APOC4, NUP205, TRUB1, HOXA4, SKIDA1,
SCTR, H2AC6, ENSG00000283023, AC103563.2, MCM6, CDC34, PAFAH1B3, UCKL1, ORC5, PPP1R16A, CR559946.1, SACK1G, CCNI, ZDHHC3, PPP1R12A, AGAP2-AS1, ARHGEF2, TP53BP1, LINC01730, CSNK1G1, TMEM117, PELP1-DT, SYAP1, ZNF548, ASB16-AS1,
H6PD, MEA1, ZNF271P, TBCK, LACTB2, ENSG00000251604, GPR107, PHAX, ARL8A, WNK2, SEPTIN7P9, C1D, TMEM191B, PTCD1, AC009961.1, MAGED2, RNASE4, MRPL37, AC097372.1, HP1BP3, GGA3, POC5, CHST15, KANK1, SMARCC2,
LRP4-AS1, STIL, DCUN1D5, GUSBP11, PRSS23, ENO1-AS1, AUP1, FIRRM, NUP43, ADAT2, AP000547.3, ENSG00000273189, EXOSC4, WT1, SERF2, B3GNT7, NT5DC4, KRABD4, PHF11, TUBB2B, ENSG00000224713, ENOSF1, SLC71A3P, RASL11A, PEX14,
EEF1A1P23, WBP2, NPEPPSP1, RIOK1, MBNL3, GUSBP5, AGPAT2, ST3GAL1, CARD10, ENSG00000236269, PRDM1, AC011466.1, LOC105370532, ZCCHC8, ATP5MC3, ENSG00000229020, ENSG00000253618, NUDT18, ENSG00000257129, KCNIP4, GON4L, AC079305.1, STARD10, SOCS7, UBE2D4,
LINC01431, CROCC, LOC105372710, MPP1, MTUS1, EIF4G2, ENSG00000262831, TRAM2-AS1, SNAP47, ENSG00000256966, ABHD17C, PHTF1, SOX8, LOC124900399, SNORD104, MATR3, RGS20, LONP1, EIF3L, GNL3L, AL023806.1, TDRP, ANKRD34A, MEMO1, P4HB,
LMNTD2, TFPT, ARRDC3-AS1, ENSG00000237301, LINC00954, SEC62, LOC124908064, SNHG32, ABI2, SRSF8, U47924.2, DARS1, ABHD15, RASSF1-AS1, MSTO1, MAP4K5, BAHD1, RNVU1-15, PGGT1B, GPER1, RPP40, MAPKAPK3, EIF2D, MED30, ADCY7,
AL158151.3, SIRT3, RIPK1, ZNF785, CPNE3, PARP4, SPHK2, ATP13A2, UBAC1, NFRKB, CC2D1A, ENSG00000243832, MPP2, AC137834.2, GNS, ACADSB, RPL30, RPL8, ENSG00000282413, RBM15, EFEMP1, EIPR1, FARP1, SOCS4, ENSG00000272980,
RIGI, TRDMT1, ACVR2B, E2F2, PALS1, FAM8A1, CREM, ERMAP, BMPR2, CWC25, TNFSF12, ODAD3, SCO2, ENSG00000277602, LINC01089, LRP1, TUBGCP3, STUB1-DT, Telomerase-vert, PLAG1, SNX8, CCDC159, EPSTI1, ENSG00000226435, ZNF26,
AL390866.1, ARID1B, ATXN7L2, CBX1, ENSG00000259215, AL161729.1, ISOC2, SNORA24, MED22, BTN2A1, LRRC27, GNAI1, SNORD26, PTGFRN, MORF4L2, ENSG00000242307, SOX13, RNF216P1, TMEM182, DYRK2, ENSG00000273179, ENSG00000249572, FRMD1, RXRB, AC243571.2,
C8orf76, ENSG00000227775, LOC100422399, ANG, AP000640.1, SPIN1, RNU6-2, ZNF783, ZNF782, ENSG00000283208, CENPC, WDR36, DTWD2, SYNC, AC012615.1, EIF4ENIF1, ADK, PSORS1C1, BAG5, ENSG00000256276, NME1, ETNK2, RPL13A, TIRAP, RPLP1,
CEP89, ENSG00000237879, NCK1-DT, TOLLIP, DDX18, CLASP2, TTC23L, TBC1D19, ZNF84, ARPC5L, VIRMA-DT, CSNK2B, LMBR1L, ITPK1, DPYSL2, RSF1, DDB2, CLASP1, ENSG00000277764, SNORA81, CCDC39-AS1, RBM12B-DT, OGFOD2, XKR9, GARNL3,
MAP2K5-DT, AOC3, LTBP4, ENSG00000272734, ERICH5, SNX16, YTHDF1, Z94721.1, SMU1, KLHDC1, SNX30-DT, ENSG00000260678, ZDHHC14, SLC30A4, WDR77, SPINK4, CREG1, SLC38A4-AS1, UQCRFS1-DT, ENSG00000272741, SEC11A, ENDOV, AKAP11, ENSG00000239445, ZNF484,
FBXW5, ENSG00000270344, RTKN2, ESR2, TRMU, DGUOK, ENSG00000224311, MIR3131, GUSBP1, MRPL18, FTSJ3, MOGAT3, DDX19A-DT, FAM76B, ACSF2, AC007950.2, MAP3K1, CERCAM, PHKG2, H4C11, EEF2, CCDC61, TRAF3, FRMD3, KCNMB4,
ENSG00000264431, CDK9, NFKBID, GRK2, TDH, CC2D2B, FUZ, RAB29, SNHG29, FUBP1, DIAPH1-AS1, TCIRG1, SNORA63, AMPD3, SNORA71D, ENSG00000254348, ENSG00000269172, SLMAP, MAIP1, RCBTB2, FRG1, AMZ2, HORMAD1, SNX12, RAD51,
ENSG00000267282, MARCKS, NT5M, LOC101927609, ENO3, ENSG00000218617, LIPT2, SMIM1, SNRPF-DT, LMTK1, ENSG00000279446, CPAP, ITGA2, TRIM8, PRKCQ-AS1, FAM78A, ZBTB47, ZNF217, BCDIN3D-AS1, DSTN, C14orf119, TTC21A, AC092119.2, CASC3, H3C4,
KIAA0753, JMJD4, RNF128, KANK2, PDCD2L, DNAJB12, PRKCZ, NUTF2, FTL, LOXL3, AC013394.1, CES4A, MAP3K13, AL137060.3, HTR6, FO704657.1, GLI4, LOC124904522, GATA4, TTC1, KHK, ARHGEF18, NKD1, FOXL1, C1QTNF6,
RGS3, DCAF7, DIS3, TUT1, IPO7, SH3YL1, SLC46A1, ENSG00000273015, FBLIM1, EXOC3, LAMTOR2, PHLDA3, MCCC1, ZFHX3-AS1, MXRA8, EML1, YWHAE, SFN, MALT1-AS1, UPF1, SPTLC1, ZNF774, ITPRIPL2, EBLN3P, ENSG00000244879,
ENSG00000271970, TFR2, ENSG00000224807, GTF2A2, EIF2S1, TBL3, INHBA, MIR3143, CCDC88A, THAP6, ENSG00000281311, NALF1, MCM4, SLC39A14, AC016735.1, CAPRIN1, GNRHR2, LCA5L, WTAP, ENSG00000259132, RPS27, SAT1, DLST, AC002310.4, AC012485.1,
LINC01285, ENSG00000263212, CIDEB, THEM4, LOC115308161, NPHP3, REL-DT, JOSD2, PHF2, ZNF107, THBS1, BORCS5, ENSG00000258653, NUDT4, UPP1, ZNF554, DUT, EIF3D, RPS4X, PLEKHM3, ENSG00000255606, CHKB, COA4, OPRL1, PGBD1,
NOP35P1, UCHL3, USP34, DLL3, TRAPPC1, TAF15, AC006238.1, GRIN1, MTR, ALKBH1, TSEN2, NUP50, RHBG, KIF9, TIPARP, LIG1, PTOV1-AS1, DDB1, TMEM186, SGO1, MEX3B, PPAN-P2RY11, TXNRD1, CCDC34, ENSG00000226683,
ZBED5, MBD3, GPC3, BBLNP1, MCL1, NDUFS4, CHST12, AC083880.1, HAGHL, ANKZF1, HDHD3, BBS2, AC015917.2, B4GALNT1, UBE2J1, CDC26, ENSG00000272617, RECQL4, SEPHS1P6, ENSG00000260005, ASL, CNTNAP1, BUD31, BOK, PROCA1,
XPO5, GJC3, ENSG00000231840, SUGP2, AQP4-AS1, ADAMTSL5, YTHDF2, CACNA1G-AS1, BANF1, CEP44, RN7SL525P, NUPR1, MAP2K7, MIR3188, TRMT10C, TNFRSF21, KLHL8, TPCN1, SOX9-AS1, ENSG00000267036, ITSN2, AC009061.1, MARS1, ENSG00000226330, POLR2M,
LEPROTL1, HACE1, ENSG00000228791, FAM151B-DT, NDUFB8, TPM1, INTU, VCPIP1, AC087164.1, USP35, PC, RPGRIP1, SHISA5, ESAM, KLF7, ALKAL2, LINC02593, ZNF213-AS1, CBLB, ZNF888, DEMA1, EGLN2, RHOBTB2, TTC4, LGALS1,
DUSP15, GET4, DCBLD2, ENSG00000266904, IRAK4, IKZF5, RPS27A, TPM3P9, MRM1, ZNF398, GADD45GIP1, HSPB8, FN1, SEMA6A-AS2, LRIT1, RNU2-63P, CDK1, CHRD, PDLIM1, ZNF616, IZUMO4, RIC8A, PRPF38B, ENSG00000203761, UQCRH,
ENSG00000237945, JMJD1C, PNLDC1, LYPLAL1, MIR3912, LEO1, HYPK, SNHG33, NET1, CEP104, NECAP1, DGKE, TM2D2, AKIRIN1, S100A1, MDN1, KCTD10, LRRC56, AP3M1, FAM178B, PLRG1, SERPINE1, ENSG00000228801, TMPRSS12, ENSG00000260519,
STRAP, ENSG00000255508, SLC30A9, CTU2, NDUFA10, SLC67A1, ELK4, CAMK2N2, OR51A10P, ENSG00000206168, ZNF594, ZNF570, ITPR3, PIGBOS1, ATF7IP, AC009570.1, RUSF1, IL6R, DOC2A, MAPK9-DT, TMEM123-DT, ZNF43, LSM3, PEBP1, AL354892.1,
DUS1L, PSMB4, BMP1, HMBOX1, CXXC4, MOB1B, H2BC8, SAP30L-AS1, SLC60A2-DT, ZER1, ENSG00000263917, NPTX1, ZNF764, MAFG, CAPS2, SOX2-OT, PERM1, KDM4D, EMC1, ZNF280D, DDIT4, ZNF343, FARP2, ZBTB1, AMIGO2,
TRPM6, LINC03048, ABCB9, AC023511.1, CDH24, H2AJ, ISY1-RAB43, AIFM3, DENND1B, STXBP5L, AIF1L, HOXA6, TMEM50B, F2, TRAF6, LINC02550, YARS1, UBXN2B, DNAJC28, SCML2, MRPS16, CCDC30, PCBD2, CHMP4A, ENSG00000283299,
ESRRA, INHBE, SPRTN, TRMT5, MIR4638, KLHL36, UBE2S, ENSG00000266950, AC110285.6, LIMD2, CHST13, CYSRT1, MKLN1, NKAIN1, AL132712.1, ENSG00000279066, KDM5B, DNAJC7, CILK1, TFB2M, SGSM2, DALRD3, KIF13B, ARF4, ENSG00000261056,
RCL1, CNKSR1, SPEM3, ENSG00000239809, VMA22, STAU1, ENSG00000183586, RAB4A, SLC22A23, JMJD7-PLA2G4B, TAF4, GRK5, ENSG00000261548, ATP23, POT1, PFKFB2, CHKB-CPT1B, ZMAT2, ENSG00000273269, GFOD2, HAS3, CFAP46, KIF5B, ENSG00000259595, STON2,
CALCR, SH3BP5L, ENSG00000233133, WDR19, MCRS1, LOC101926907, HLF, VTA1, FBXL22, GTSE1-DT, LGR4, ENSG00000203804, LBX2, CCNE2, CPOX, ITGA5, AL592402.1, FTO, RNFT1, SPATA1, MAPK14, PCSK7, NUDT16, OXCT1, RIPPLY3,
CHSY1, KMO, EPC1-AS1, LOC100507053, ENSG00000258285, TLCD2, NOXO1, LPIN2, SP140L, UFM1, SH3BP4, AP1M1, AC016257.1, SNORD12B, CNOT3, FABP1, ASTE1, ZNF277, TAF13, KCTD21, AC093732.1, NDUFB6, CUTALP, CACNA1G, MGAT5,
SSNA1, DDO, NALCN, CIMIP6, SLC25A53, AL008635.1, SERPINC1, MIR6735, DDX52, SKOR1-AS1, PLSCR3, H1-2, BSCL2, G6PD, NMB, ENSG00000237436, DNPH1, LINC00680, HEXD, CPLX1, CXCL16, TMEM69, CHMP6, BRI3, CDKN2AIP,
POLD2, PARP3, EPHA1, ACAA2, FAM149A, ENSG00000248925, WWC2, CCNYL1, CRLF3, NEK9, KIF16B, COQ4, ENSG00000274430, ENSG00000270084, ALG13, PTCRA, ENSG00000249240, BFSP1, ENSG00000255144, TVP23B, PKD1P6, GTF3A, NDUFA9, ZNF233, DMTF1-AS1,
AC067750.1, PYROXD2, ENSG00000280158, ENSG00000271361, TMPRSS3, S100A13, MYADM, C16orf89, FMNL1, NPHP1, TMEM70, LHX8, MCPH1-DT, CIART, SREBF2, PGC, ICMT, NT5E, HELQ, MAP1B, FAHD2A, TRIM47, ENSG00000234515, TRIM67, PGS1,
SOCS3, ARHGAP42, TRIM45, ABTB3, SERPINI1, BTG2-DT, CCNL1, ZNF580, LINC01572, DDX39B, ENSG00000224043, CNOT9, TMEM220, ENSG00000258457, CCDC97, ZNF841, HTT, VRK3, ACTR8, HM13, FAM47E-STBD1, MIR4521, GOLGA7B-DT, LINC00862, RAP1B,
TNFSF12-TNFSF13, RELL2, MIR4519, MIR7-3, DCTN3, AC012368.1, MIR1289-1, DOK1, S100A6, ENSG00000248587, MIR8059, SYT7, BCAT1, KDM1B, AC120114.2, CPNE2, PCAT7, RNPC3-DT, ENSG00000227038, MANSC1, ENSG00000282527, SPEF2, TRIM28, ENSG00000145075, MAP3K9-DT,
LACC1, ARF5, ENSG00000257489, FPGS, LNX2, CEP152, EHBP1-AS1, KCTD15, CYP2R1, UBE2O, DGAT1, SUCLA2-AS1, SSBP3, PSMD8, ANKRD13D, LOC124904890, SFT2D3, SOCS5, IQANK1, YPEL5, TM6SF2, WFS1, LOC105370455, ZNF112, OXNAD1,
AC126773.6, CRTC3-AS1, PSCA, ATP2C1, MCOLN1, ZNF791, ZFAND2A-DT, YIPF6, PRPF18, ENSG00000279840, MICA, GSN-AS1, ENSG00000245958, USP9X, PET100, ANKRD13B, ENSG00000273270, PREPL, P2RY6, MTHFD2, TMEM128, ENSG00000279708, ENSG00000257155, ENSG00000233396, TAF5,
MX1, ENSG00000261202, AC008734.2, CTDSPL2, FAM86B1, ENSG00000260865, CFAP92, CCT6P3, MAST4, RPL37, KMT5C, IGSF23, RPS20, GATAD1, MAT2A, NCAPD2, ITGAX, AC074044.1, CHEK1, POLL, PROS1, NUP160, LOC124904154, SLC25A26, ENSG00000279048,
ANAPC7, SLC38A6, MAN1B1, ENSG00000267986, ARID3B, PARPBP, ENSG00000218586, UBXN8, LL0XNC01-250H12.3, AIRIM, RPS14P6, AL162386.2, SNRNP27, LINC01979, FERMT2, NPC1, SLC9A3-OT1, ENSG00000253669, LINC01535, AP1S2, RNPC3, LINC00652, SUPT4H1, EIF5A, NFKB2,
THBS3, PARD6G-AS1, BAZ2A, HELLS, TMEM94, PKP3, LPO, ENSG00000272384, MIR548D1, NBPF12, NFIC, ENSG00000259788, PKLR, POLR3A, HMGN2, SF3B4, ZNF680, LOC107985532, CASP8AP2, ENSG00000244239, AC008406.3, SPATA6, SRSF10, NELFCD, DENND3,
KMT2D, ENSG00000267422, AC131235.3, GTF2A1-AS1, MIR3178, PPIB, ATXN7, PARP14, CAP2, RTTN, CBX8, TMEM91, EGLN3, NCAPD3, NONO, VLDLR-AS1, NEK2-DT, PLPP6, WDR53, PITRM1, ENSG00000268581, RAB11FIP2, DYNC2I1, HEYL, AC016773.1,
CTBP1-DT, RNA5SP283, ZSWIM3, ZNF138, MAGOHB, ZNF428, NUP133, CCDC85A, CARD19, TSPEAR, TM9SF4, SNX5, SLC38A2, CEP112, AC106028.2, DBF4, TOR1AIP2, FLT3LG, TEX14BP, CDC14A, ARHGAP23, ALG6, HCFC1R1, GUSB, RPA2,
ENSG00000258790, PDLIM7, GINM1, ENSG00000261420, ZNF286B, ZNF185, NSD3, PRDM4, CRHR2, ENSG00000251396, ZNF416, ENSG00000271380, PDIA6, ENSG00000218027, AP001269.4, CD164, AZGP1P1, SOAT2, TIFA, AC007029.1, CIZ1, ANXA11, RTN2, HNRNPDL, GCN1,
AP3M2, VAMP1, KIAA1671, AC098614.1, KHDC1, ELMO1, CSNK1G2, ENSG00000228816, SLC26A10P, NRSN2, TPM4, ENSG00000250770
